response to potassium ion
Escherichia coli K-12, Gene Ontology annotations

Any process that results in a change in state or activity of a cell or an organism (in terms of movement, secretion, enzyme production, gene expression, etc.) as a result of a potassium ion stimulus.

Identifier: GO:0035864
Synonyms: response to K+ ion; response to potassium
Parent terms: is a response to metal ion
Child terms with annotated genes: cellular response to potassium ion (1)
Aspect: biological process
Evidence codes: IBA biological aspect of ancestor; IDA direct assay; IMP mutant phenotype

Genes annotated directly (2):
- mscK (potassium dependent, small conductance mechanosensitive channel): acts upstream of or within, IDA PMID:12374733
- kbp (K(+) binding protein): acts upstream of or within, IMP PMID:27112601 | involved in, IBA

Further genes annotated to more specific terms (1):
kdpD
